cellular response to toxic substance (GO:0097237)
Mus musculus, miEAA, GO Annotations indirect mature

microRNAs (10):
- mmu-miR-541-5p
- mmu-let-7b-5p
- mmu-miR-582-5p
- mmu-miR-26a-5p
- mmu-miR-467f
- mmu-miR-340-5p
- mmu-miR-30e-5p
- mmu-miR-421-5p
- mmu-miR-669m-3p
- mmu-miR-181a-5p
